# sarcoplasmic reticulum (GO:0016529)

Organism: Caenorhabditis elegans
Source: WormEnrichr library GO Cellular Component AutoRIF
Set type: genes linked to the term through PubMed papers that mention both

Genes (13):
acr-16, csq-1, daf-16, egl-19, egl-8, hsf-1, jph-1, kqt-3, ser-1, shk-1, slo-2, snpc-4, unc-68
